Set: GOBP_SUCCINATE_METABOLIC_PROCESS
Species: Homo sapiens
Database: MSigDB 2026.2.Hs, GO biological process
Description: succinate metabolic process
Exact source: GO:0006105

Members (8):
- ABAT (4-aminobutyrate aminotransferase)
- ALDH1A1 (aldehyde dehydrogenase 1 family member A1)
- ALDH5A1 (aldehyde dehydrogenase 5 family member A1)
- GAD1 (glutamate decarboxylase 1)
- GAD2 (glutamate decarboxylase 2)
- SDHA (succinate dehydrogenase complex flavoprotein subunit A)
- SDHB (succinate dehydrogenase complex iron sulfur subunit B)
- SUCLA2 (succinate-CoA ligase ADP-forming subunit beta)
